Organism: Homo sapiens
Source: miEAA, NPInter mature

microRNAs (6):
hsa-miR-141-3p hsa-miR-200a-5p hsa-miR-361-3p hsa-miR-4458 hsa-miR-501-3p hsa-miR-502-5p

microRNA set: PLK2
